Organism: Homo sapiens
Source: Enrichr library PhenGenI Association 2021
Set type: genes mapped to variants associated with a trait
Resource: https://www.ncbi.nlm.nih.gov/gap/phegeni

Genes (18):
CAMKV, CRTC2, EFNA5, ESR1, FBXL17, FOXP2, GATAD2B, HCN1, ISX, JADE2, LARGE-AS1, LINC00871, LINC01104, LOC101929698, MRPS30, NOL4L, SLC27A3, ZFTRAF1

Gene list: Reproductive Behavior
